Gene set: hsa-miR-330-3p
Species: Homo sapiens
Database: Harmonizome dataset TargetScan Predicted Nonconserved microRNA Targets
Link: http://www.targetscan.org/cgi-bin/targetscan/vert_70/targetscan.cgi?mirg=hsa-miR-330-3p
Set type: microRNA
Association: target gene-microRNA associations predicted using nonconserved miRNA seed sequences
Measurement: association by computational motif search

Genes (521):
TEX12, UBTD2, RNF145, ERAP1, PJVK, GPRASP1, ZFR, PRRC1, AK7, ZNF280D, IFNE, PSG11, RUFY2, SCP2, RHOT2, CDKL1, EFHC1, MCMDC2, CCDC8, MESP2, NUP42, MRPS6, RCAN1, SAXO6, SUSD1,
KIRREL3, CCDC170, CTTNBP2, KNOP1, TACC3, FBXW8, SPOCK3, TAF1B, SNX2, ENSA, LSM5, KDM4C, OLFM4, RND3, SPEF2, IQCH, SF3B1, TM7SF3, LRP2BP, KANSL2, LDHB, CAMK4, CYP7A1, RMI1, TSFM,
MBL2, KCTD8, HSPH1, SLC66A2, PSMA5, SCG3, GALNT12, ATL2, ARFGEF2, LIG4, ABHD17C, DEFA3, DEFA1, PSG5, DEFA4, TUBGCP5, DEFA1B, FKBP1A, TMEM196, LRRC75A, VPS13C, CDH26, RIPK2, TPD52L1, GPR37,
CALCOCO2, SLC28A3, PHKB, HPGD, AQP9, USP12, ZC3HAV1, MEOX2, C4BPA, ZNF284, PTBP2, PTGFR, CCDC70, ACP3, MRRF, CD300E, NEFL, NLRP8, CCZ1, PACRG, TRIM60, CCDC198, ANGEL2, SLC39A11, OTUD3,
CCZ1B, KRCC1, ELOVL2, PRIM2, SLAIN1, CBLB, TMEM106A, AGTR2, TWSG1, PRKACB, TDRKH, ADAMTS9, GTF2H1, AGMAT, ANKEF1, PLSCR1, ADAT1, ADAM10, PSG1, FAM110A, IMPACT, MYBPC1, VPS26B, EFR3A, VASH2,
CALHM5, DNAAF2, GFM2, FAM120AOS, CCPG1, SLC2A11, CXCR6, MYPN, F13A1, MINDY2, MORF4L1, FRAT1, FAM114A1, LDLRAD2, SLCO3A1, ST6GAL2, ZFR2, RRM1, SART3, GFRAL, GRM5, KRT82, ZNF410, ACTG1, SLC30A10,
SHLD2, TMEM213, RHEB, NDFIP1, HSF2, ID1, IL7R, CRLS1, TCAF2, UNC5D, ERLIN2, NAA16, POLE3, ZNF100, METTL8, LMBR1L, TRPC3, NAPA, MYH3, MRPS23, ITPRIP, CLCN3, NTN4, RNF212, SYK,
RALBP1, VRK2, SELENOI, PDE10A, NR2C1, ZNF407, PAX8, FAM3C, ZNF469, TREML4, ANKH, TPBG, CALCR, SEC23A, CDKN1B, NUDT18, KLRC2, CRK, FKBP14, JKAMP, UBE2Q1, SLC2A2, ACTC1, HS2ST1, IAPP,
LIN7C, PCDH10, TAC1, SLC52A3, HOXD8, ATAD5, CCL14, CSAD, ATP2C1, SMNDC1, SFI1, NAT10, LRRC49, RBM46, RMND5A, ZKSCAN7, ZNF365, MRS2, PCK1, ASB4, MKRN1, NKAIN3, CERS6, SOSTDC1, UBL5,
LIPA, B3GLCT, CNKSR2, ABCA2, DDHD1, ZMYND12, ANKRD42, COLEC10, RBM8A, CLDN6, SELP, STRA6, DIP2B, HEATR1, LCTL, PRR23C, FMOD, DEPP1, ANP32B, PAPSS2, KLRC1, PDZRN3, PDE1A, KLHDC7A, ZBTB34,
UBE2Q2, IL22RA2, FGFBP2, CNTNAP5, KLHL24, GCG, UVSSA, TJP1, GPR75, GBP6, ASIC2, TRA2A, LAPTM4B, KCNJ6, EGR2, SEC14L5, CPNE8, CCDC62, SLC5A7, HIBCH, TRIM14, PHAX, ARHGAP12, SCGB1A1, ANKRD37,
WARS1, IFT70B, GDPD1, SNX25, METTL21C, TBCC, NKD2, RASA1, SHLD1, UBXN4, KLF10, PRXL2C, MOB2, RASGEF1A, POC5, ARSJ, DNAJC13, OAT, TRIM55, KSR1, KRTAP4-7, SH3KBP1, FBLN7, MARCHF1, CPT1B,
GIMAP8, SLC20A2, RUMY1, ZFC3H1, MOSMO, DNM1L, ZNF792, CLHC1, FSD1L, CNEP1R1, SPAG16, SGO1, DDX52, EDN1, HACD3, SLC51A, USP33, STK3, WDR37, ICA1L, SBSPON, ADAMTS5, SYNPO2, PHF13, ERRFI1,
BCCIP, MIR646HG, WDR1, MIS12, HUS1, ATP11AUN, ZNF337, LACTB2, SMARCD2, DENR, TUBA1A, GRHL1, LAGE3, PLSCR4, GPX8, CCDC82, TMEM59, RUMY4, RGS10, TOX4, SMARCC1, DIO2, YME1L1, CNRIP1, SERINC3,
MBNL2, SF3B3, DDOST, CXCL5, PRDM6, CREM, EDNRA, MYEF2, NUDT21, PKHD1, ARID1B, VIP, ARHGEF18, KRTAP4-9, MTREX, WASHC4, PGRMC2, ZDHHC14, BMI1, DNM3, EPPIN-WFDC6, GMEB2, GOLGA3, PMP22, RPL15,
NECAB1, COL4A5, TGFBR3, TDG, WARS2, NRG1, IRX2, COMMD3-BMI1, RUMY2, EIF2S3, SLC10A7, NBEAL1, ZNF318, LOC100506422, C1D, ZNF211, OMD, SULF1, GAGE1, CLMP, SPRYD4, SNRPD1, TPD52L3, EEF1A1, MTCP1,
MAGEE1, COX19, KLHL9, KLHDC9, FAM89A, COA1, GSTM4, ROBO1, RO60, PTCD2, MDH2, VMP1, CD93, LYST, WDR72, PRPF4, UGT3A1, GGACT, PABPC1L, MSRA, SLC19A2, PPHLN1, UNC13C, ARAP3, RAP1B,
TMEM107, DUSP23, GPBP1, SKAP2, ELP1, STK17B, CYP19A1, CNOT7, DSTN, ZC3H12B, C14orf39, FKBP6, SNAI2, SELENOF, TSHR, ST8SIA3, CSNK1A1L, SACK1D, BCL9, KCNA1, BTF3L4, VAMP3, CDR2, ZNF236, KLHL32,
CEP41, PPP3R2, PFDN4, TRIM2, TMOD3, VPS13B, F2RL2, TIGD6, THBS1, ZNF506, SKIL, YWHAH, FIRRM, YWHAB, DOCK5, MOB1B, ASB15, S1PR3, ZCRB1, C1orf115, AADAT, DRD1, ODR4, CLIC6, CNMD,
FAP, ELF1, RNASE3, GSKIP, SLCO1C1, TGM5, CD96, KIF14, PRSS12, SPICE1, COX7A2, ADH1B, FBXO9, C8orf58, PCMTD1, TIMM13, PRR11, CDH12, RNASE2, EPM2A, MUC20, GHSR, SRD5A1, NR4A3, PCDHB9,
P2RY6, NME8, TVP23B, ZIC3, TRIQK, FBXL5, SALL4, SMYD3, HDAC7, HNRNPU, WDR73, GUCY1A2, C3orf38, DSC2, KANK4, NGDN, LAMP3, TFEC, ELOVL6, MANBA, RBM17
